hsa-miR-376a-3p
Homo sapiens, ENCORI (starBase), predicted sites supported by Argonaute CLIP-seq

Targets (869):
APLP2, NAPEPLD, PHLPP2, GADD45B, ANXA2, HACD3, CPSF6, MBNL2, VBP1, GZF1, CPSF2, SRRT, SNRPD2, GRAMD2A, KIF5C, DHX33, ARHGAP26, MPZL1, CD59, ARMC10, SPDL1, XIAP, GCOM1, PTP4A1, SMS,
ABCA1, TRNT1, SLC2A10, PNMA1, SPTBN1, ZBED4, TNFRSF11B, PLAG1, MYO5A, DDIAS, ANKRD12, PPP3CB, RNF152, ZNRF3, SULF1, C11orf87, RAP1GDS1, SCML1, PCYOX1, SLC39A9, ADARB1, CDK5R1, NAA50, LRRC8B, ESM1,
MAML1, LRPPRC, FHDC1, SLC4A7, VPS29, RNF19A, COPS8, RPL13A, PPTC7, RTCA, TMEM177, MSANTD4, FAM234B, JAG1, SAP18, ZNF275, CCDC93, SLC38A2, UBA6, ERV3-1, FBXO33, BLM, BTF3L4, NME2, TUG1,
ITPR1, SLC39A10, MLX, TRPS1, SEMA3C, LATS2, ZNF124, FOXG1, ZNF28, DCAF7, MYH10, ZNF620, ELL2, SGMS2, MYC, SAMHD1, FOXK1, REG1B, DCTN5, CXCL5, GNAS, MGAT4A, LMBR1, OTUD3, FGF2,
CENPQ, SRSF11, ELOVL5, ARHGAP5, PSMA6, TFAM, IKBIP, TLR4, FRA10AC1, LMAN1, FBXO34, ITPRID2, ARHGEF12, SKP2, UCK2, PALS1, MEGF9, KMT2E, NLE1, ADNP2, TNKS2, CDR2, LPP, CUTC, MRPL32,
ZNF561, KPNB1, LIFR, ZNF148, MEF2A, NEDD9, ZNF253, MAP3K1, CLASP2, PLEKHA5, ARHGEF9, EMG1, AGPAT5, B4GALT1, RPL15, AQR, AMMECR1, ARL6IP1, SNX27, POLR3F, TMEM127, BCAR1, TRAM1, TPP2, AGFG1,
ZNF266, JARID2, CSF3, ATMIN, CARD11, RIPK2, SLC2A1, NKX3-1, PCGF3, CERS2, GRPEL1, RRM1, OSBPL8, OTUD1, NRP1, CRIP2, TES, ADIPOR2, TM4SF1, WDR5, UQCRH, LCOR, BPTF, EIF4G2, DSC3,
CYTH3, AFF4, CUL4A, SMIM13, GABRA4, RDH10, DNAJB9, POLR1E, AMPD3, CAVIN1, TMCO1, NRIP1, HYCC2, ZWINT, AC022415.2, HOXA11, MKNK2, DSE, CBL, NEBL, UBE2W, NR3C1, PPIL3, ATP1B2, SPAG7,
UGT8, EMP1, FAM219B, TNRC6B, IGDCC4, ZNF669, KDM2A, VCPIP1, ACVR2B, MIER3, PAH, AR, CTNNA1, PCMTD2, WDR7, CBX1, DYRK2, ZC3H4, CYB5D1, VAMP7, SMARCA2, TRIM22, MAGT1, JAKMIP2, PCNX1,
MYORG, KIAA0232, CLCN3, SH3GL3, MRPS34, RAB3IP, FGF5, MGA, HP1BP3, ANKRD28, FAR1, TM2D1, ZBTB40, ZNF823, MCL1, WDR26, USP7, PXDC1, PIGT, MIGA1, PDK3, CRNKL1, CERS6, KIF21A, DCTN4,
MLLT1, IARS2, FNDC3B, MFSD6, ATP6V1G1, FGFR1OP2, KLF15, SAR1A, TSPYL4, ZNF260, MED13, LAD1, SETD7, MAGI1, CCDC85A, MEST, LPXN, ZNF410, ITGAV, DEPDC1, ZNF84, SUDS3, WIPF1, EXOSC10, HELZ,
ARNT2, MAP2K6, SETD4, ZDBF2, HDGF, TMED10, CASP3, NALCN, DKK1, CDH1, GSKIP, JMJD1C, TBL1XR1, OPALIN, ASPH, MAP1B, NCBP1, CGGBP1, PSMD2, ZNF217, KCTD12, POLR2M, MFSD12, DMTF1, RNMT,
WIPI2, POLR2K, SGTB, PPFIA1, RAB5B, SUGT1, CALU, NECAP1, TXNRD1, GSE1, VGLL3, KLF12, CCNL2, VEZF1, NPHP3, NEK7, SCML2, AC019117.1, PLXNA2, GOLGA8B, FRAS1, ATRNL1, RIMOC1, ZMAT3, ZFAND3,
SCRN1, TRIM46, UFM1, LIPG, CALM1, PI15, RHOB, PLEKHG1, TBC1D24, SCAF11, NME1, LPGAT1, KCTD20, TPD52, OPA3, KLHL42, MT2A, KCTD7, LRRC58, ETV1, CRY2, MPZL2, GAB1, PAXBP1, CENPK,
NUFIP2, NUP205, IPMK, TMEM59, DLX5, TTC3, EFR3A, PON2, SLC35G2, SYVN1, TMBIM1, MAP3K20, COX6C, AGPAT3, TTC33, BCL2L11, TET1, UBTD2, COPA, CNOT6, GALNT1, LIPH, MTMR2, ZFY, RHBDD1,
PHACTR2, POLD3, QKI, MAMDC2, PPP1R2, SLC7A11, ZNF562, TLL1, CD2AP, CREB1, STX3, ZNF180, EIF2B1, TSPAN9, CD109, ING3, FOXJ3, PDLIM5, MED21, RNF125, CBFB, KLHDC2, ZNF254, ST8SIA3, NAA20,
RREB1, PATZ1, SNX13, DCP1A, YWHAG, TGFBRAP1, TENT5C, ISCU, OXR1, ZNF700, CFLAR, GALNT7, SCP2, GDAP1, TGFA, DNASE2, FNTA, KCNMA1, BTBD7, ATP6AP2, GLS, LMO3, BCAP29, TNFSF15, STAT5A,
RAB30, CD47, DDX5, THAP5, LDLR, TMEM208, TIMM10B, NNT, PDE4D, SUV39H2, EBP, AC008770.2, STYX, CEP170, ITGA2, CEMIP2, HARS2, E2F2, NME1-NME2, PUM2, AREL1, LRP12, IQGAP1, NFKBIZ, SIN3A,
RBM38, CACNA2D1, ZNF503, PKN2, ZDHHC7, UBR4, ZNF189, USP38, PRSS8, INA, TTLL4, TGFBR1, RNF38, JADE1, CNBP, RALA, STC1, ARF1, ANGEL2, SERPINB9, MAP4K5, BLOC1S5-TXNDC5, HLA-C, AHR, ABHD2,
ZNF740, COP1, GPR180, PSMD10, FCF1, LIMS2, CFAP97, SNRPB2, ZNF567, ANTXR2, PTPRJ, LAMC1, JCAD, PDIA6, TGFBI, ENAH, UQCR11, GRM3, ASAP1, BRWD1, ZKSCAN1, KPNA4, RPS6KA3, NSUN3, ACSL3,
SREK1IP1, TOX3, BCL11A, HNRNPR, SNX25, ABI3BP, TMF1, PPID, EP400, SYPL1, PER2, SPTSSB, CCNJ, UBQLN2, ZMYND11, UHMK1, PRKAA2, GPATCH2L, KBTBD6, NDFIP1, USP8, PBDC1, SLC39A14, TARDBP, LAT2,
HMGCS1, FADD, MAP2K1, LRRC59, FAM8A1, PDGFC, PDS5A, SLC40A1, DR1, NONO, ICE1, FBXO11, PRKCH, BMPR2, AKT3, ELP5, SON, KATNBL1, ZNF844, GPX3, RHOA, DDI2, TGFBR2, SPAST, RLIM,
ZKSCAN2, FADS1, LHFPL6, PEG3, FGFR1, TNRC18, SIM2, RAD54L2, SLC30A9, RDX, ERBB3, UBE2L6, ADIPOR1, SYT4, CASP7, STMN1, PECAM1, HMGA2, RARS1, RNF114, TM9SF4, SOWAHC, SLC7A6, E2F3, CCNT2,
FMN2, PPP4R3B, ZBTB26, AGO2, CA12, PKP4, ZFP1, PLPP1, TUBB6, PRKACB, TMEM263, ATP13A3, SLC4A4, SLC35G1, ELF1, NUP58, NID1, SVIP, AAK1, PPP1R12A, GAPVD1, JAGN1, OTULIN, DOCK10, AC005520.1,
DEPDC1B, DNAJA1, CD164, PPP4C, PFKP, TMX3, PSMD3, ARL15, SORBS2, TXNDC5, DDX10, PGAM5, CALCRL, EIF4A2, CHMP2B, ERGIC1, CHP1, TOR1AIP2, EZR, CAPZA1, ATG13, MKLN1, RBM18, EIF1B, AL135905.2,
NIP7, ADAM9, CCNG1, DUS4L-BCAP29, TM2D3, ZBTB44, BCL2, GNG12, PCMTD1, AC008770.4, THBD, NUDT11, NFIB, STEAP2, ZFHX3, SLF2, PRMT5, GSN, TMEM245, MAPK1IP1L, IRF3, BRPF3, ONECUT2, BIRC5, PRLR,
FAM91A1, EREG, EDEM3, TSLIG3A, TP53INP2, SP1, PNPO, MOB1B, GFM2, ERG28, RAB11FIP1, SERINC3, ZNF417, C4orf46, PTBP3, PREPL, KBTBD2, PLA2G15, PARD6B, RNF103, RGS5, DST, ZNF559-ZNF177, SLC38A1, PLPP3,
CCND2, MCM5, HNRNPA0, FGD6, HPRT1, TLCD5, INTS2, CDC123, PPP2R5A, ADGRG6, NFIC, FEM1B, C1orf115, COPB2, MAGEB1, ZNF227, FSTL1, ENPP2, ZNF136, CD93, PBRM1, GINS1, ZNF177, SUPT7L, COQ10B,
RYBP, ADNP, CNNM1, SLC16A14, SLC6A15, ZNF430, ZBTB7A, ANK2, RPS6KB1, NF2, EDARADD, NEFL, PRR16, MED28, YAP1, MRPL18, RAC1, ZNF800, SLC25A3, ACIN1, PXMP4, C1orf216, CPD, LARP4, CEBPB,
BBS7, TMED5, RGS4, LONRF2, FGF12, SPIN1, KMT2A, CIPC, HACD2, PRKCE, ANKRD46, CSDE1, MSANTD3, BTAF1, NXF1, PRKD3, VPS26A, KMT2C, PSRC1, PALLD, CD69, GRHL2, HAUS6, SCN9A, KLHL24,
CARNMT1, ACOX1, ZNF527, PTEN, CELF4, BEND4, CHMP5, REV3L, SLC27A4, ESR1, PLEKHO2, LNPEP, SNRPB, TENT5A, NRXN1, BHLHE40, MOCS3, WWTR1, MDM2, RASGRP3, NBEA, ZNF264, ARL2BP, LCLAT1, MPC2,
FBLN5, ANKRD13C, SMC4, RTN3, RASA1, NDUFAB1, MYH9, RBMS1, DCHS1, SLC7A2, BAZ1B, LUZP1, MACIR, FAM120C, NDFIP2, VPS37B, PTPN11, SCG5, RPL5, SYNJ1, NEMF, PPA2, XPO4, MASTL, MAD2L1,
RCE1, MON2, PRKACA, TMEM165, PPP2R1B, CD36, NDC1, SATB2, IP6K1, AL121594.1, UBE2D2, SHTN1, FAM3C, PAK2, ABL2, IGF1R, KDM6B, NABP1, TM7SF3, SEC23A, FAABTP, PIP4K2C, HBS1L, OCIAD1, CNIH1,
SENP1, COL12A1, HOXA9, IREB2, SALL1, ATP2B2, PBXIP1, NCKAP1, TLK1, RICTOR, DGLUCY, IGSF3, MBP, IKZF2, EXOC8, GDI2, TGFBR3, MACF1, STC2, CAV1, SLIT2, ABLIM1, MTRFR, PTPRD, MBD1,
MTAP, DDX6, ARPP19, FOXA1, AP1AR, WDPCP, PCBP2, TMED7, CUL1, STRN3, FRMD6, NUAK2, HIVEP2, ZXDB, CTSA, LPCAT3, MEX3C, SFPQ, SLC71A2
